Organism: Homo sapiens
Source: Harmonizome dataset HMDB Metabolites of Enzymes
Set type: metabolite
Association: protein-metabolite associations by manual literature curation
Measurement: association by literature curation

Genes (34):
- DGAT2 (diacylglycerol O-acyltransferase 2)
- DGAT1 (diacylglycerol O-acyltransferase 1)
- PNPLA4 (patatin like domain 4, phospholipase and triacylglycerol lipase)
- PNLIPRP2 (pancreatic lipase related protein 2 (gene/pseudogene))
- MOGAT2 (monoacylglycerol O-acyltransferase 2)
- PNLIPRP1 (pancreatic lipase related protein 1)
- CPT1A (carnitine palmitoyltransferase 1A)
- MTTP (microsomal triglyceride transfer protein)
- LIPC (lipase C, hepatic type)
- P4HB (prolyl 4-hydroxylase subunit beta)
- APOE (apolipoprotein E)
- APOB (apolipoprotein B)
- CPT1B (carnitine palmitoyltransferase 1B)
- LIPG (lipase G, endothelial type)
- CETP (cholesteryl ester transfer protein)
- LIPE (lipase E, hormone sensitive type)
- PLB1 (phospholipase B1)
- LIPA (lipase A, lysosomal acid type)
- CEL (carboxyl ester lipase)
- SLC27A1 (solute carrier family 27 member 1)
- APOA5 (apolipoprotein A5)
- MOGAT3 (monoacylglycerol O-acyltransferase 3)
- MOGAT1 (monoacylglycerol O-acyltransferase 1)
- APOC3 (apolipoprotein C3)
- CPT2 (carnitine palmitoyltransferase 2)
- CES1 (carboxylesterase 1)
- PNLIP (pancreatic lipase)
- CD36 (CD36 molecule (CD36 blood group))
- LPL (lipoprotein lipase)
- APOA1 (apolipoprotein A1)
- LIPF (lipase F, gastric type)
- PNPLA3 (patatin like domain 3, 1-acylglycerol-3-phosphate O-acyltransferase)
- MGLL (monoglyceride lipase)
- APOA4 (apolipoprotein A4)

Gene list: TG(18:2(9Z,12Z)/18:3(9Z,12Z,15Z)/22:6(4Z,7Z,10Z,13Z,16Z,19Z))
Link: http://www.hmdb.ca/metabolites/HMDB52754
